Arterial Tortuosity Syndrome
Homo sapiens, Harmonizome dataset DisGeNET Gene-Disease Associations

A connective tissue disease that is characterized by elongation and generalized tortuosity of the major arteries including the aorta. (Human Disease Ontology, DOID_0050645)

Link: https://www.disgenet.org/browser/0/1/0/C1859726
Set type: disease
Association: gene-disease associations curated from genetic association studies
Measurement: genetic association by data aggregation from genome-wide association and other genetic association studies

Genes (35):
- UBE2I (ubiquitin conjugating enzyme E2 I)
- COL4A4 (collagen type IV alpha 4 chain)
- TPPP2 (tubulin polymerization promoting protein family member 2)
- SLC2A1 (solute carrier family 2 member 1)
- MRPL28 (mitochondrial ribosomal protein L28)
- PON1 (paraoxonase 1)
- CFL1 (cofilin 1)
- EFEMP2 (EGF-like fibulin extracellular matrix protein 2)
- SUB1 (SUB1 regulator of transcription)
- MAFK (MAF bZIP transcription factor K)
- SMAD3 (SMAD family member 3)
- MYH9 (myosin heavy chain 9)
- P4HB (prolyl 4-hydroxylase subunit beta)
- ATRAID (all-trans retinoic acid induced differentiation factor)
- APOE (apolipoprotein E)
- SLC2A10 (solute carrier family 2 member 10)
- ELN (elastin)
- TGFB2 (transforming growth factor beta 2)
- NXT1 (nuclear transport factor 2 like export factor 1)
- CDKN2C (cyclin dependent kinase inhibitor 2C)
- COL4A3 (collagen type IV alpha 3 chain)
- COL4A5 (collagen type IV alpha 5 chain)
- NT5E (5'-nucleotidase ecto)
- FN1 (fibronectin 1)
- CDKN2B (cyclin dependent kinase inhibitor 2B)
- TGFBR1 (transforming growth factor beta receptor 1)
- SLC2A11 (solute carrier family 2 member 11)
- EEF1E1 (eukaryotic translation elongation factor 1 epsilon 1)
- TGFBR2 (transforming growth factor beta receptor 2)
- MTHFR (methylenetetrahydrofolate reductase)
- ZNF197 (zinc finger protein 197)
- LAMTOR1 (late endosomal/lysosomal adaptor, MAPK and MTOR activator 1)
- COL4A1 (collagen type IV alpha 1 chain)
- TNXB (tenascin XB)
- MUS81 (MUS81 structure-specific endonuclease subunit)
